# PTP4A3

Organism: Homo sapiens
Source: Harmonizome dataset Pathway Commons Protein-Protein Interactions
Set type: interacting protein
Association: protein-protein associations from low-throughput or high-throughput protein-protein interaction data
Measurement: association by data aggregation

protein tyrosine phosphatase type IVA, member 3. This gene encodes a member of the protein-tyrosine phosphatase family. Protein tyrosine phosphatases are cell signaling molecules that play regulatory roles in a variety of cellular processes. Studies of this class of protein tyrosine phosphatase in mice demonstrates that they are prenylated in vivo, suggesting their association with cell plasma membrane. The encoded protein may enhance cell proliferation, and overexpression of this gene has been implicated in tumor metastasis. Alternative splicing results in multiple transcript variants. [provided by RefSeq, Jul 2013] (NCBI Entrez Gene Database, 11156)

Genes (116):
- DDX20 (DEAD-box helicase 20)
- OAT (ornithine aminotransferase)
- RHOA (ras homolog family member A)
- GGT7 (gamma-glutamyltransferase 7)
- DPM1 (dolichyl-phosphate mannosyltransferase subunit 1, catalytic)
- OPA1 (OPA1 mitochondrial dynamin like GTPase)
- AIFM1 (apoptosis inducing factor mitochondria associated 1)
- PRPSAP1 (phosphoribosyl pyrophosphate synthetase associated protein 1)
- STAT1 (signal transducer and activator of transcription 1)
- SSR4 (signal sequence receptor subunit 4)
- SRPRB (SRP receptor subunit beta)
- CNNM3 (cyclin and CBS domain divalent metal cation transport mediator 3)
- UBE3C (ubiquitin protein ligase E3C)
- NUP93 (nucleoporin 93)
- UFL1 (UFM1 specific ligase 1)
- LTN1 (listerin E3 ubiquitin protein ligase 1)
- JUP (junction plakoglobin)
- MMS19 (MMS19 cytosolic iron-sulfur assembly component)
- ELAVL1 (ELAV like RNA binding protein 1)
- BAG2 (BAG cochaperone 2)
- HSD17B11 (hydroxysteroid 17-beta dehydrogenase 11)
- ECPAS (Ecm29 proteasome adaptor and scaffold)
- ATP2A2 (ATPase sarcoplasmic/endoplasmic reticulum Ca2+ transporting 2)
- TTC27 (tetratricopeptide repeat domain 27)
- CHP1 (calcineurin like EF-hand protein 1)
- GCN1 (GCN1 activator of EIF2AK4)
- HACD3 (3-hydroxyacyl-CoA dehydratase 3)
- RAB3GAP1 (RAB3 GTPase activating protein catalytic subunit 1)
- PDS5A (PDS5 cohesin associated factor A)
- FNTA (farnesyltransferase, CAAX box, subunit alpha)
- ABCD3 (ATP binding cassette subfamily D member 3)
- CDK2 (cyclin dependent kinase 2)
- CDH1 (cadherin 1)
- DDOST (dolichyl-diphosphooligosaccharide--protein glycosyltransferase non-catalytic subunit)
- ATXN10 (ataxin 10)
- ARFGEF1 (ARF guanine nucleotide exchange factor 1)
- TTI1 (TELO2 interacting protein 1)
- ATP6V1H (ATPase H+ transporting V1 subunit H)
- MYO1B (myosin IB)
- SSR1 (signal sequence receptor subunit 1)
- GEMIN4 (gem nuclear organelle associated protein 4)
- DNAJB11 (DnaJ heat shock protein family (Hsp40) member B11)
- CUL2 (cullin 2)
- EIF4G2 (eukaryotic translation initiation factor 4 gamma 2)
- CASR (calcium sensing receptor)
- ATP1B3 (ATPase Na+/K+ transporting subunit beta 3)
- TOMM22 (translocase of outer mitochondrial membrane 22)
- ATP1A4 (ATPase Na+/K+ transporting subunit alpha 4)
- NCAPG (non-SMC condensin I complex subunit G)
- SEC61A1 (SEC61 translocon subunit alpha 1)
- TBC1D15 (TBC1 domain family member 15)
- SSR3 (signal sequence receptor subunit 3)
- MCM7 (minichromosome maintenance complex component 7)
- ZW10 (zw10 kinetochore protein)
- XPO5 (exportin 5)
- EPPK1 (epiplakin 1)
- USO1 (USO1 vesicle transport factor)
- ATAD3A (ATPase family AAA domain containing 3A)
- FNTB (farnesyltransferase, CAAX box, subunit beta)
- TUBG2 (tubulin gamma 2)
- TNPO3 (transportin 3)
- CTNND1 (catenin delta 1)
- PCNA (proliferating cell nuclear antigen)
- CTNNB1 (catenin beta 1)
- NUP188 (nucleoporin 188)
- TMEM33 (transmembrane protein 33)
- PSPH (phosphoserine phosphatase)
- AHSA1 (activator of HSP90 ATPase activity 1)
- DNAAF5 (dynein axonemal assembly factor 5)
- NCDN (neurochondrin)
- LRPPRC (leucine rich pentatricopeptide repeat containing)
- TANGO6 (transport and golgi organization 6 homolog)
- CTNNA1 (catenin alpha 1)
- NUBP2 (NUBP iron-sulfur cluster assembly factor 2, cytosolic)
- MAPK3 (mitogen-activated protein kinase 3)
- MAD2L1 (mitotic arrest deficient 2 like 1)
- MAPK1 (mitogen-activated protein kinase 1)
- RHOC (ras homolog family member C)
- MSH2 (mutS homolog 2)
- ITGB1 (integrin subunit beta 1)
- HEATR3 (HEAT repeat containing 3)
- STRAP (serine/threonine kinase receptor associated protein)
- TIMM23 (translocase of inner mitochondrial membrane 23)
- HNRNPM (heterogeneous nuclear ribonucleoprotein M)
- DNAJC11 (DnaJ heat shock protein family (Hsp40) member C11)
- CLPX (caseinolytic mitochondrial matrix peptidase chaperone subunit X)
- CDH2 (cadherin 2)
- SMC2 (structural maintenance of chromosomes 2)
- PDXDC1 (pyridoxal dependent decarboxylase domain containing 1)
- SURF4 (surfeit 4)
- IPO4 (importin 4)
- SMAP1 (small ArfGAP 1)
- RAC1 (Rac family small GTPase 1)
- GTF2I (general transcription factor IIi)
- EFTUD2 (elongation factor Tu GTP binding domain containing 2)
- POLD1 (DNA polymerase delta 1, catalytic subunit)
- SLC3A2 (solute carrier family 3 member 2)
- XPO7 (exportin 7)
- HEATR1 (HEAT repeat containing 1)
- PDCD6IP (programmed cell death 6 interacting protein)
- MCM3 (minichromosome maintenance complex component 3)
- MYO1C (myosin IC)
- UNC45A (unc-45 myosin chaperone A)
- DNAJA1 (DnaJ heat shock protein family (Hsp40) member A1)
- MDN1 (midasin AAA ATPase 1)
- KIFBP (kinesin family binding protein)
- BCAR1 (BCAR1 scaffold protein, Cas family member)
- RAB3GAP2 (RAB3 GTPase activating non-catalytic protein subunit 2)
- SEC63 (SEC63 protein translocation regulator)
- GBF1 (golgi brefeldin A resistant guanine nucleotide exchange factor 1)
- UBE4A (ubiquitination factor E4A)
- PSMD3 (proteasome 26S subunit, non-ATPase 3)
- IPO11 (importin 11)
- TMEM41B (transmembrane protein 41B)
- TNPO2 (transportin 2)
- FANCI (FA complementation group I)

Link: http://www.ncbi.nlm.nih.gov/gene/11156
